# Glossoptosis

Organism: Homo sapiens
Source: Rat Genome Database disease ontology annotations
Evidence codes: IAGP association of genotype and phenotype

Posterior displacement of the TONGUE toward the PHARYNX. It is often a feature in syndromes such as in PIERRE ROBIN SYNDROME and DOWN SYNDROME and associated with AIRWAY OBSTRUCTION during sleep (OBSTRUCTIVE SLEEP APNEAS).

Genes annotated directly (7):
- CAMK2A (calcium/calmodulin dependent protein kinase II alpha): IAGP from ClinVar
- COL11A2 (collagen type XI alpha 2 chain): IAGP from ClinVar PMID:25741868
- FAM20C (FAM20C golgi associated secretory pathway kinase): IAGP from ClinVar PMID:25741868
- KCNK9 (potassium two pore domain channel subfamily K member 9): IAGP from ClinVar
- MAGEL2 (MAGE family member L2): IAGP from ClinVar PMID:25473036
- RYR1 (ryanodine receptor 1): IAGP from ClinVar PMID:23919265
- SOX5 (SRY-box transcription factor 5): IAGP from ClinVar PMID:25741868

Identifier: DOID:9002997
Synonyms: Glossoptoses
Parent terms: is a tongue disease
